Organism: Candida parapsilosis CDC317
Source: Gene Ontology annotations
Aspect: biological process
Evidence codes: IEA electronic annotation

Genes annotated directly: acts upstream of or within, IEA (8):
CPAR2_100600, CPAR2_500220, CPAR2_805830, CTA1, SNF7, VPS2, VPS20, VPS24

Further genes annotated to more specific terms (15):
APE2, BUD7, CPAR2_100630, CPAR2_202380, CPAR2_303960, HSE1, LKH1, PEP1, RSP5, VPS22, VPS27, VPS28, VPS36, VPS4, VPS41

GO term: vacuolar transport
The directed movement of substances into, out of or within a vacuole.
Identifier: GO:0007034
Parent terms: is a intracellular transport
Child terms with annotated genes: protein targeting to vacuole (7); Golgi to vacuole transport (2); late endosome to vacuole transport (11)
